glycosyltransferase activity
Aspergillus nidulans FGSC A4, Gene Ontology annotations

Catalysis of the transfer of a glycosyl group from one compound (donor) to another (acceptor).

Identifier: GO:0016757
Synonyms: transferase activity, transferring glycosyl groups; transglycosidase activity; transglycosylase activity
Parent terms: is a transferase activity
Child terms with annotated genes: UDP-glycosyltransferase activity (33); hexosyltransferase activity (71); pentosyltransferase activity (23)
Aspect: molecular function
Evidence codes: IBA biological aspect of ancestor; IDA direct assay; IEA electronic annotation

Genes annotated directly (2):
- aglC: enables, IDA PMID:20681989
- ANIA_08953 (protein agdB): enables, IDA PMID:11872475

Genes annotated directly: enables, IEA (20):
- ANIA_04082 (glycogenin)
- ANIA_03634 (anthranilate phosphoribosyltransferase)
- ANIA_10118 (dolichyl-P-Man:Man(6)GlcNAc(2)-PP-dolichol alpha-1,2-mannosyltransferase)
- gpi10 (putative glycosylphosphatidylinositol-alpha 1,2 mannosyltransferase)
- ANIA_06571 (alpha-mannosyltransferase)
- ANIA_06874 (GDP-Man:Man(1)GlcNAc(2)-PP-dolichol alpha-1,3-mannosyltransferase)
- ANIA_10041 (glycosyltransferase family 34 protein)
- ANIA_06857 (alpha-mannosyltransferase)
- ccg9 (putative trehalose synthase (Ccg-9))
- ANIA_08806 (putative ceramide glucosyltransferase)
- ANIA_05461 (glycosyltransferase)
- ANIA_00636 (phosphatidylinositol N-acetylglucosaminyltransferase SPT14)
- alg8
- smp3 (glycosylphosphatidylinositol-alpha 1,2 mannosyltransferase smp3)
- ANIA_01969 (putative alpha-1,6-mannosyltransferase subunit)
- ANIA_07562 (putative alpha-1,6-mannosyltransferase subunit)
- ANIA_03588 (dolichyl-P-Man:Man(7)GlcNAc(2)-PP-dolichol alpha-1,6-mannosyltransferase)
- alg3 (dolichyl-P-Man:Man(5)GlcNAc(2)-PP-dolichol alpha-1,3-mannosyltransferase)
- ANIA_03129 (protein prpA)
- ANIA_05725 (alpha-1,2-mannosyltransferase ALG11)

Genes annotated directly: enables, IBA (7):
- ANIA_00265 (UDP-N-acetylglucosaminyltransferase)
- ANIA_00933 (protein crhC)
- ANIA_03053 (protein crhD)
- ANIA_03914 (protein crhA)
- ANIA_06948 (protein crhE)
- ANIA_07983 (uncharacterized protein)
- utr2 (chitin transglycosylase crhB)

Genes annotated directly: enables, IBA; IEA (5):
ANIA_00367 ANIA_01257 ANIA_02774 ANIA_05414 ANIA_06128

Further genes annotated to more specific terms (78):
- pmt2 (dolichyl-phosphate-mannose-protein mannosyltransferase pmtA)
- ANIA_08119 (glycosyltransferase family 15 protein)
- ANIA_04947 (dolichyl-phosphate beta-D-mannosyltransferase)
- ANIA_11000 (glycosyltransferase family 32 protein)
- chsD (chitin synthase D)
- ANIA_04395 (ANP1/MMN9/VAN1 family protein)
- ANIA_08214 (tRNA-ribosyltransferase family protein)
- ANIA_07715 (dolichyl-phosphate beta-glucosyltransferase)
- ANIA_00799 (uncharacterized protein)
- ANIA_01607 (putative UDP-glucose,sterol transferase)
- ANIA_05663 (glycosyltransferase family 31 protein)
- gpi14
- ANIA_04716 (glycosyltransferase family 32 protein)
- ANIA_08986 (uncharacterized protein)
- pmt1 (dolichyl-phosphate-mannose-protein mannosyltransferase pmtB)
- ANIA_07709 (tRNA A64-2'-O-ribosylphosphate transferase)
- thiA (thiamine thiazole synthase thiF)
- ANIA_03748 (ATP phosphoribosyltransferase)
- ANIA_10060 (putative glycogen debranching enzyme Gdb1)
- ANIA_00482 (putative ubiquitin conjugating enzyme)
- ANIA_08010 (glycogen (starch) synthase)
- ANIA_00474 (uracil phosphoribosyltransferase)
- chsA (chitin synthase class I)
- ANIA_06534 (mannosylinositol phosphorylceramide synthase catalytic subunit surA)
- ANIA_00086 (glycosyltransferase family 15 protein)
- ANIA_00487 (putative sterol glucosyltransferase)
- tpsA
- alg10 (dolichyl-P-Glc:Glc(2)Man(9)GlcNAc(2)-PP-dolichol alpha-1,2- glucosyltransferase)
- ANIA_01620 (glycosyltransferase family 32 protein)
- ANIA_10265 (ANP1/MMN9/VAN1 family protein)
- ANIA_07672 (mannosyltransferase complex subunit MNN9)
- ANIA_03431 (nicotinate-nucleotide diphosphorylase (carboxylating))
- ANIA_04623 (putative UDP-glucose:glycoprotein glucosyltransferase)
- ANIA_05346 (chitobiosyldiphosphodolichol beta-1,4 mannosyltransferase)
- ANIA_11141 (glucose N-acetyltransferase)
- glpV (glycogen phosphorylase)
- ANIA_03874 (protein aglF)
- ANIA_08639 (trehalose-6-phosphate synthase)
- ANIA_08444 (glycosyltransferase family 2 protein celA)
- ANIA_02451 (queuosine 5'-phosphate N-glycosylase/hydrolase)
- pmt4 (dolichyl-phosphate-mannose-protein mannosyltransferase)
- ANIA_02752 (glycosyltransferase family 15 protein)
- ANIA_08869 (uracil phosphoribosyltransferase)
- ANIA_06993 (xanthine phosphoribosyltransferase)
- ANIA_10777 (glycosyltransferase family 1 protein)
- ANIA_02563 (glycosyltransferase)
- chsC
- ANIA_04824 (glycosyltransferase family 31 protein)
- ANIA_11144 (uncharacterized protein)
- ANIA_07534 (glycosyltransferase family 32 protein)
- be1
- ANIA_01455 (dolichyl-diphosphooligosaccharide--protein glycosyltransferase subunit STT3)
- csmB (protein csmB)
- ANIA_07028 (uncharacterized protein)
- ANIA_04367 (chitin synthase chsF)
- ANIA_08135 (glycosyltransferase)
- ANIA_04864 (dolichyl-P-Glc:Man(9)GlcNAc(2)-PP-dolichol alpha-1,3-glucosyltransferase)
- ANIA_11067 (putative SIR2 family histone deacetylase)
- ANIA_06433 (Diacylglycerol acyltransferase family)
- hisHF
- ags1 (alpha-1,3-glucan synthase agsB)
- ANIA_02133 (uracil phosphoribosyltransferase)
- AN10230
- ANIA_03729 (1,3-beta-D-glucan synthase)
- ANIA_05884 (orotate phosphoribosyltransferase pyrF)
- ANIA_00919 (uncharacterized protein)
- ANIA_06490 (purine-nucleoside phosphorylase)
- ags2 (alpha-1,3-glucan synthase agsA)
- ANIA_02626 (glycosyltransferase family 32 protein)
- ANIA_04991 (inositol phosphorylceramide synthase aurA)
- atg26 (UDP-glucose:sterol glycosyltransferase)
- csmA
- ANIA_10837 (amidophosphoribosyltransferase)
- ANIA_02015 (glycosyltransferase family 31 protein)
- chsB (chitin synthase class II)
- ANIA_08627 (uncharacterized protein)
- bxlB (protein bxlB)
- ANIA_09083 (adenine phosphoribosyltransferase APT1)
